Organism: Homo sapiens
Source: Probes & Drugs

Targets (4):
- MMP2 (matrix metallopeptidase 2): biochemical pActivity 7.07
- MMP14 (matrix metallopeptidase 14): biochemical pActivity 6.92
- MMP9 (matrix metallopeptidase 9): biochemical pActivity 6.82
- MMP8 (matrix metallopeptidase 8): biochemical pActivity 5.11

Compound: ND-336
